Organism: Homo sapiens
Source: Gene Ontology annotations
Aspect: biological process
Evidence codes: IDA direct assay; IMP mutant phenotype; TAS traceable author statement

Genes annotated directly (4):
- NOG (noggin): involved in, IMP (part of neural plate anterior/posterior regionalization; part of cell differentiation in hindbrain) PMID:8582276
- SULF1 (sulfatase 1): involved in, IMP PMID:21266348
- LRIT3 (leucine rich repeat, Ig-like and transmembrane domains 3): involved in, IDA PMID:22673519
- OTX2 (orthodenticle homeobox 2): involved in, TAS PMID:15705863

Further genes annotated to more specific terms (25):
- APLN (apelin)
- CREB3L1 (cAMP responsive element binding protein 3 like 1)
- DSTYK (dual serine/threonine and tyrosine protein kinase)
- FGF2
- FGFBP3
- GPC1 (glypican 1)
- ITGB1 (integrin subunit beta 1)
- MIR1-1 (microRNA 1-1)
- MIR146A (microRNA 146a)
- MIR149 (microRNA 149)
- MIR16-1 (microRNA 16-1)
- MIR424 (microRNA 424)
- MIR503 (microRNA 503)
- MIR573 (microRNA 573)
- NPTN (neuroplastin)
- NRXN1 (neurexin 1)
- PRKD2 (protein kinase D2)
- SHISA2 (shisa family member 2)
- SMOC2 (SPARC related modular calcium binding 2)
- SPRY1 (sprouty RTK signaling antagonist 1)
- SPRY2 (sprouty RTK signaling antagonist 2)
- SPRY3 (sprouty RTK signaling antagonist 3)
- SPRY4 (sprouty RTK signaling antagonist 4)
- SULF2 (sulfatase 2)
- THBS1 (thrombospondin 1)

GO term: regulation of fibroblast growth factor receptor signaling pathway
Any process that modulates the frequency, rate or extent of fibroblast growth factor receptor signaling pathway activity.
Identifier: GO:0040036
Synonyms: regulation of FGF receptor signaling pathway; regulation of FGF receptor signalling pathway; regulation of FGFR signaling pathway
Parent terms: is a regulation of signal transduction; is a regulation of cellular response to growth factor stimulus
Regulates: regulates fibroblast growth factor receptor signaling pathway
Child terms with annotated genes: negative regulation of fibroblast growth factor receptor signaling pathway (18); positive regulation of fibroblast growth factor receptor signaling pathway (8)
